Organism: Rattus norvegicus
Source: Alliance of Genome Resources disease annotations
Evidence codes: IEA electronic annotation

Associated genes (1):
- Elane (elastase, neutrophil expressed): implicated via orthology, IEA based on ELANE (Hsa)

Disease: cyclic hematopoiesis
A rare disease characterized by regular 21-day cyclic fluctuations in the number of blood neutrophils, monocytes, eosinophils, lymphocytes, platelets, and reticulocytes. The recurrent severe neutropenia causes patients to experience periodic symptoms of fever, malaise, mucosal ulcers, and, rarely, life-threatening infections. (OMIM)
Identifier: DOID:5339
Synonyms: cyclic agranulocytosis; cyclical neutropenia; cyclic leucopenia; cyclic neutropenia; periodic neutropenia
Parent terms: is a neutropenia
